# ZNF33A (zinc finger protein 33A)

Organism: Homo sapiens
Source: ChEA3 tissue library, breast
Content: genes co-expressed with the factor in samples of this tissue

Co-expressed genes (300):
ZNF33B, PHC3, ZNF518A, PATJ, ZBTB37, ASH1L, N4BP2L2, RP11-1023L17.1, MDM4, SENP6, ALMS1, TTC3, SYNE2, CEP192, UBN2, CEP350, ARID2, SCAF11, ZNF117, MGA, ELK4, BIRC6, DDX17, BRWD1, ZNF292,
ZC3H11A, NOTCH2NLA, USP34, CCDC14, ZNF91, PCMTD1, INO80D, PHF3, SPICE1, ZNF84, ZDHHC21, ATRX, USF3, DMTF1, HERC1, ZNF514, ATAD2B, SMG1P1, PHIP, ZKSCAN1, CCNT2, MCM9, MAP3K2, DOP1A, TRIP11,
ZFP62, SMG1, POLI, RBM12B, ZNF160, DMXL1, LRRC37A2, AKAP9, VPS13B, ATOSA, MON2, SPG11, RIF1, PCMTD2, ATF7IP, ZNF43, SETX, SECISBP2, RALGAPA1, HELZ, NBPF19, CHD6, THADA, ZNF254, SF3B1,
XRN1, KLHL24, ZNF451, VPS13D, AC092881.1, GCC2, RO60, ETNK1, GOLGB1, HEATR5B, ZNF148, ZMYM2, ALG13, PTPN4, ZNF460, FARP1, CASP8AP2, PRR14L, BPTF, DENND4C, TULP4, REV1, TARBP1, POGZ, VPS13C,
EPS15, BAZ2B, TRPS1, NEBL, AFTPH, ZC3H6, SP1, CREB1, DNAH14, LRBA, TOGARAM1, ZNF407, ZNF24, TBL1XR1, TIA1, BLTP1, MYO9A, ATG2B, LPP, RNF169, TPR, TAS2R64P, SCAF8, DICER1, NR2C2,
BCLAF1, ERV3-1, VPS13A, PDS5B, ERCC6L2, DOCK1, ZBTB41, ENOSF1, SREK1, MDN1, SMG1P3, MARCHF7, RP11-274B21.1, CFAP44, DYRK1A, ZNF260, ZBED6, FBXL4, ZMYND11, BMS1P1, SP3, REV3L, STX17, SMARCA2, PPM1A,
NIPBL, ZNF107, AP000769.1, ARHGAP12, PNISR, EPM2AIP1, PEX1, ZNF680, ITPR2, GK5, ZNF736, ZNF140, CPLANE1, BRD10, NCOA1, SHPRH, ZNF587B, TSC1, FNIP1, SPOPL, ARID1B, ANKRD36, RANBP17, ATXN1, ZNF510,
SETDB1, RSBN1L, NKTR, PSMD10P1, SLC25A36, SMIM14, PAXBP1, STAM2, B3GALT2, AC007000.10, MBTD1, SPDYE16, ZFX, CHD2, ARSD, RESF1, MAP3K1, DMXL2, ICA1, ZNF644, RBAK, RNF115, NBPF10, ABI2, RP11-553D4.2,
ABCA5, LDLRAD4, RP11-1264N5.1, SHANK2, MRTFB, TAS2R13, DENND11, MAGI3, PPP1R9A, ZNF708, TAF1, INTS6, AC026348.1, RGPD6, NPHP3, BICRAL, SH3YL1, HAPSTR1, ERBB4, AGO4, DCAF16, ZNF507, KAT6B, SLC44A1, MYO6,
TET2, BDP1, OFD1, ZNF138, DDX6, ZBTB1, ITSN2, SLF2, JAK2, PCF11, NCOA2, ZNF652, XIAP, MGAT4A, MKLN1, PGGT1B, FCF1P5, ARID4B, RFX3, TENT2, ZNF621, ZNF280D, MED13, BNIP3P40, ZNF12,
KMT2E, RAPGEF5, DGKH, RP11-124L9.2, PCM1, RP1-37M3.8, CHD9, RICTOR, RCOR3, ANKRD10, ANKRD36C, TAOK1, RB1CC1, TMEM260, OGA, LRIG2, TBC1D5, BTAF1, OGT, ZMAT1, SNX13, PARP6, NAPEPLD, PPP1R12B, PFN1P2,
PKP4, DDX3P1, PBX1, OMA1, PTAR1, PHF20L1, ZFYVE16, JMJD1C, OCLN, CNTRL, LATS1, KMT5B, CH17-64J14.4, SMCHD1, MARCHF1, VPS8, ZNF641, CMYA5, ATM, WASH5P, TMEM14EP, MED23, KRIT1, TTC3P1, ZBTB20
